Organism: Homo sapiens
Source: Harmonizome dataset GeneRIF Biological Term Annotations
Set type: biological term
Association: gene-biological term associations from literature-supported statements describing functions of genes
Measurement: association by literature curation

Genes (54):
ADRB1 ANG ANGPT1 AR C1GALT1C1 CCNE1 CEACAM1 CXCL14 FAS FASLG FGF2 FLT1 FLT4 FOS HIF1A HLA-G IDH1 IDH2 IGF2 IL17A ITGA6 JAG1 KDR KRAS KRIT1
LMO2 MAP2K1 MIR424 MKI67 MMP2 MMP9 NAPSA NFATC2 NKX2-1 NOS2 NOTCH1 NOTCH2 NOTCH3 NOTCH4 NRP1 PCNA PDPN PROX1 RELA SELE SFTPA1 SFTPB SLC2A1 TEK TIMP2
TP73 TUBA1A TYMP VEGFA

Gene set: hemangioma
A cell type benign neoplasm that has_physical_basis_in endothelial cells that line blood vessels and is characterised by increased number of normal or abnormal vessels filled with blood. (Human Disease Ontology, DOID_255)
